positive regulation of telomeric D-loop disassembly
Macaca mulatta, Gene Ontology annotations

Any process that activates or increases the frequency, rate or extent of telomeric D-loop disassembly.

Identifier: GO:1905840
Synonyms: up regulation of telomeric D-loop disassembly; up-regulation of telomeric D-loop disassembly; upregulation of telomeric D-loop disassembly
Parent terms: is a positive regulation of telomeric loop disassembly; is a regulation of telomeric D-loop disassembly
Regulates: positively regulates telomeric D-loop disassembly
Aspect: biological process
Evidence codes: IEA electronic annotation

Genes annotated directly (1):
- POT1 (protection of telomeres 1): involved in, IEA
